Organism: Homo sapiens
Source: DSigDB
Evidence: PubChem bioassay activity

Targets (3):
- PPARG (peroxisome proliferator activated receptor gamma): Ratio Potency (uM) 5.99183 uM
- HSPB1 (heat shock protein family B (small) member 1): Ratio Potency (uM) 12.423 uM
- NFE2L2 (NFE2 like bZIP transcription factor 2): Ratio Potency (uM) 2.50467 uM

Compound: DSSTox_CID_21141
